transport across blood-brain barrier
Danio rerio, Gene Ontology annotations

The directed movement of substances (e.g. macromolecules, small molecules, ions) through the blood-brain barrier.

Identifier: GO:0150104
Synonyms: transport across BBB; transport across blood brain barrier
Parent terms: is a vascular transport
Child terms with annotated genes: lipid transport across blood-brain barrier (2); xenobiotic transport across blood-brain barrier (1)
Aspect: biological process
Evidence codes: ISS sequence or structural similarity

Genes annotated directly (2):
- flvcr2a (FLVCR choline and putative heme transporter 2a): involved in, ISS
- flvcr2b (FLVCR choline and putative heme transporter 2b): involved in, ISS

Further genes annotated to more specific terms (3):
- mfsd2aa (MFSD2 lysolipid transporter A, lysophospholipid a)
- mfsd2ab (MFSD2 lysolipid transporter A, lysophospholipid b)
- abcg2d (ATP binding cassette subfamily G member 2 (JR blood group))
